Gene list: MP:0003047 abnormal thoracic vertebrae morphology
Species: Mus musculus
Database: Enrichr library MGI Mammalian Phenotype 2017
Set type: genes associated with a phenotype

Genes (54):
Prrx1, Pclaf, Fgfr3, Dvl2, Tbx18, Twsg1, Dppa1, Dmrt2, Nkx3-2, Chrd, Mesp2, Zfp287, Hoxc9, Cbx5, Scube3, Nacc1, Fat4, Ltbp3, Fgfr1, Fshr, Tbx15, Dchs1, Duoxa2, Ndrg2, Eif3h,
Pax1, Hoxc4, Mllt3, Lfng, Hoxb5, Lmnb1, Smarcad1, Dnase1l2, Ciao2a, Praf2, Dll3, Bmp5, Zmpste24, Tgm6, Axin1, Pdgfra, Tbx6, Nxn, Hoxb6, Trmt2a, Slc29a1, Dnm3os, Wnt3a, Sumf1, Setd5,
Hells, Ror2, Ptk7, Rai1
